Organism: Mus musculus
Source: Gene Ontology annotations
Aspect: biological process
Evidence codes: IEA electronic annotation; IGI genetic interaction; IMP mutant phenotype

Genes annotated directly (9):
- Nr2f1 (nuclear receptor subfamily 2, group F, member 1): acts upstream of or within, IMP PMID:17828260
- Emx2 (empty spiracles homeobox 2): acts upstream of or within, IMP PMID:12764040; IGI with Emx1 PMID:15147765 | involved in, IEA
- Eomes (eomesodermin): acts upstream of or within, IMP PMID:23431145 | involved in, IMP PMID:30186101
- Tra2b (transformer 2 beta): acts upstream of or within, IMP PMID:24586484
- Adgrg1 (adhesion G protein-coupled receptor G1): acts upstream of or within, IMP PMID:24531968
- Dmrta2 (doublesex and mab-3 related transcription factor like family A2): acts upstream of or within, IMP PMID:22923088; IMP PMID:23056351
- Bhlhe22 (basic helix-loop-helix family, member e22): acts upstream of or within, IMP PMID:23431145
- Pax6 (paired box 6): acts upstream of or within, IMP PMID:12764040; IMP PMID:23431145 | involved in, IMP PMID:30186101
- Emx1 (empty spiracles homeobox 1): acts upstream of or within, IGI with Emx2 PMID:15147765 | involved in, IEA

GO term: cerebral cortex regionalization
The regionalization process that results in the creation of areas within the cerebral cortex that will direct the behavior of cell migration and differentiation as the cortex develops.
Identifier: GO:0021796
Synonyms: cerebral cortex arealization; cerebral cortex pattern biosynthesis; cerebral cortex pattern formation
Parent terms: is a regionalization; part of telencephalon regionalization; part of cerebral cortex development
